antennal trichoid sensillum at1
Drosophila melanogaster, FlyBase phenotype annotations (phenotypic class, or the anatomical structure affected)

Trichoid sensillum of antennal segment 3 that houses one sensory dendrite, belonging to an olfactory receptor neuron Or67d (Grabe et al., 2016; Gonzales et al., 2021).

Identifier: FBbt:00067030
Synonyms: antennal trichoid sensillum T1
Parent terms: is a trichoid sensillum of antennal segment 3

Genes whose perturbation gives this phenotype (3):
- Or67d (Odorant receptor 67d): Or67d<GAL4-2> PMID:24623773
- rn (rotund): rn<tod> PMID:16928861; rn<tod> PMID:24268416; rn<UAS.cSPa> PMID:24268416; 1 more
- lush (lush): lush<1> PMID:31492805
